# acromegaly

Organism: Homo sapiens
Source: GenCC gene-disease validity submissions

Genes (2):
- GPR101 (G protein-coupled receptor 101): supportive (unknown, Orphanet) PMID:25470569
- AIP (AHR interacting HSP90 co-chaperone): supportive (unknown, Orphanet) PMID:20530095

Identifier: MONDO:0019933
